Organism: Homo sapiens
Source: Enrichr library Rummagene signatures
Set type: gene sets mined from supplementary tables of open-access papers
Resource: https://rummagene.com/

Labelled down (63):
INPPL1, MAPK7, MAPKAPK3, MBD6, MCAT, MEN1, MGLL, MKNK2, MRTFA, MUC4, NCAPD2, NOC4L, NOP14, NPAS2, OTUD7B, PCSK7, PDSS2, PIGO, PIP5K1C, PLEC, POLD1, POLR3H, PRKDC, PTK2B, RLIM,
RPS6KB2, SAMHD1, SEC24B, SEMA4B, SETD1B, SLC25A16, SLC25A19, SLC25A30, SLC35D2, SLC4A2, SNRNP70, SNRPA, SPAG17, SPAG9, SPRED2, SPSB3, STIM1, STOX1, SYMPK, TBC1D13, TBCD, TCERG1, TCF19, TFE3, TICAM1,
TMEM134, TMEM63B, TOMM40L, TRABD, TRIM62, TRIM8, VHL, ZFAND3, ZFHX3, ZNF384, ZNF444, ZNF598, ZNF768

Set: PMC6547541-13059 2019 1713 MOESM2 ESM.xlsx-Clo DN-Unnamed 38
Study: PMC6547541
